# ZNF689 (zinc finger protein 689)

Organism: Homo sapiens
Source: ChEA3 tissue library, hematopoietic
Content: genes co-expressed with the factor in samples of this tissue

Co-expressed genes (300):
ATP6V0CP2, AC007899.3, NFYA, RP11-709A23.2, RP11-156P1.2, ZNF619P1, PNPT1P2, RP11-281P11.1, ZNF474, CRLS1, IGHV5-78, RP11-367O10.1, NBR2, RP11-354B3.1, TINF2, UBE2B, KIR3DP1, TSC1, HMGN1P7, ZNF506, LIM2, GU182343.5, RP11-569D9.5, RP11-271K11.6, TRDJ2,
IFNG, SUPT3H, RP11-5A11.1, KIR2DS2, RP11-48O20.5, RPL26P34, TMTC4, RP11-972P1.8, CTD-3107M8.2, RP11-341B24.3, SNX18P25, AK5, NCR3, FMO7P, FCRL6, RP11-1017G21.3, ZNF430, ZNF627, TXNP3, ZNF830, CYCSP28, OR6W1P, NKG7, AL050303.12, KIR2DS3,
ATP2B2, HMHB1, GK2, PLAAT2, RP11-456J20.1, NFE2L2, TRBJ1-5, CUL4AP1, EMC9, BOLA2P2, AP3M1, LRRC43, MRPL35P3, NUDT17, WDR26, USP9Y, RP11-599B13.6, YBX3P1, SPRY3, PUS7, RPLP2P1, UGGT1, CCL26, RAE1, HNRNPH2,
RBM28, CTC-431G16.3, OR7E29P, RP11-14C10.2, GOLM2, RP11-318G8.2, DCAF12L2, SLC35F5, HIPK1, FBXO32, KLHL5, REM2, RP11-535N6.2, SNRPGP7, HMGB3P22, SYNJ2BP, RP11-15J10.1, TPCN1, PPP6R3, RP11-3K24.1, THOC5, PSMD10P1, HDAC11, CTC-559E9.6, RBP7,
ATP5MGL, SRP54, CYP2C56P, PLD6, DBT, LGALS14, GS1-124K5.7, DDHD1, YBX3, RPSAP6, IWS1, RP4-590F24.1, RP11-18O11.2, UCKL1, RNF19BPY, HSD17B13, RP11-255H23.2, SYNE2, KIR3DS1, RPS27P14, RAP1BP3, SLC25A1P5, RP4-800M22.2, VDAC1P7, RP11-134E15.2,
RBBP4, AC138517.5, RP11-314A20.1, VDAC1P11, LRRC37A17P, SRGAP2, ZNF76, CRNKL1, METAP1, RP3-492P14.2, AP000350.6, LDLRAD4, CUBN, AKIP1, OR10V3P, OR7E37P, GAB1, SP140, RAB11FIP5, XIAP, RP11-23E10.4, UBE2V1P5, PCIF1, AP000866.1, OSER1,
HSPA8P7, NEK3, RBPMS2P1, RFC5, LETM2, FASLG, RP11-40F6.1, CTAGE15, FAM197Y3, IL16, RP11-142L4.2, SPATA2, USP47, PUS7L, CPQ, E2F4, CAPS, ZFP2, RP6-166C19.22, RP11-598D12.2, OSBPL9P5, TRMO, PZP, KRTAP12-4, SNX18P1Y,
CST9LP1, RP11-347C12.1, LUC7L3, SHISAL2A, KRTAP2-1, ZNF837, OR7E38P, CPHL1P, RP5-905H7.10, TGIF1, KARS1, AC135999.2, HERC6, OR10G5P, AL590763.16, FBXL4, DHX36, HRNR, NCOA6, RPL30P14, AC092570.4, KLK15, TPMTP3, AKR1B10P2, OR7E66P,
GSTM2, ELFN2, RNF38, RASGRP3, HAUS6P2, RNF180, GSTM2P1, UBA7, TARS1, RP11-113D19.9, MAP3K7CL, SNRPGP1, LRRC34, CRYGS, ODAD2P1, CC2D1A, RPSAP57, ACTR1A, CHURC1, CENPC, RP11-424M22.1, SUDS3P1, SNTN, RGPD8, VDAC1P2,
ATP6V1F, ATOSA, LCN10, VDAC1, AC069154.4, RTL4, TEKTL1, MYLK, RERGL, ZNF726, CFAP74, PPP1R12B, SULT1A4, SLC16A6P1, SLC30A2, CNEP1R1, RAMAC, RWDD3, CASP6, DCTN4, BRCC3P1, ACVR1, RP11-62J1.3, OR1AB1P, GPR141,
TMEM71, RP11-56B16.1, TLE1P1, ST8SIA3, NPIPB3, SLC44A3-AS1, ZNF487, ACADS, KCMF1, LAT2, C12orf71, MLH1, CTB-14A14.2, IP6K1, PDCL3P6, WFDC1, IARS1, RAB34, SUMO1P2, DNAJC28, DOK6, RP11-616M22.10, OR13I1P, AC079781.5, MTMR6,
AFAP1L1, RP1-232L24.2, SULT1A3, EIF5AL1, LIAS, PPP1R15B, HERC2P8, UBTFL8, LYRM9, RUBCN, HERC2P5, BAG1, PDS5B, TJAP1, DIPK2B, HAP1, IGHJ2P, ARL17A, STKLD1, RP1-169K13.3, SF3B6, ALDOAP2, FAM74A4, DHRS2, ATP5MK
